Organism: Homo sapiens
Source: miEAA, NPInter mature

microRNAs (1):
- hsa-miR-106a-3p

microRNA set: RP1-7G5.6
